Organism: Canis lupus familiaris
Source: Gene Ontology annotations
Aspect: molecular function
Evidence codes: IEA electronic annotation

Genes annotated directly (1):
- DHX9 (DExH-box helicase 9): enables, IEA

GO term: triplex DNA binding
Binding to a DNA triple helix. The formation of triple helical DNA has been evoked in several cellular processes including transcription, replication, and recombination.
Identifier: GO:0045142
Parent terms: is a DNA binding
